NONHSAG054096
Homo sapiens, miEAA, NPInter precursor

microRNAs (4):
- hsa-mir-32
- hsa-mir-421
- hsa-mir-320a
- hsa-mir-194-2
